# abnormal thoracic cage shape

Organism: Mus musculus
Source: Mouse Genome Informatics, Mammalian Phenotype annotations of single-gene genotypes

anomaly in the overall regular dome shape of the ribcage

Genes whose perturbation gives this phenotype (27):
- Alox5 (arachidonate 5-lipoxygenase): Alox5<em1(IMPC)Ccpcz>/Alox5<em1(IMPC)Ccpcz>
- Ano6 (anoctamin 6): Ano6<tm1Avor>/Ano6<tm1Avor> PMID:22936354; Ano6<Gt(RRF355)Byg>/Ano6<Gt(RRF355)Byg> PMID:22936354
- can (cartilage anomaly): can/can PMID:5548212
- Col1a1 (collagen, type I, alpha 1): Col1a1<tm1.1Jcm>/Col1a1<+> PMID:10608859
- Csmd1 (CUB and Sushi multiple domains 1): Csmd1<em1(IMPC)Wtsi>/Csmd1<em1(IMPC)Wtsi>
- Dbf (doublefoot): Dbf/Dbf<+> PMID:9758139
- Derl2 (Der1-like domain family, member 2): Derl2<tm1.2Hpl>/Derl2<tm1.2Hpl> PMID:21220515
- Dsg3 (desmoglein 3): Dsg3<sqk>/Dsg3<sqk> PMID:25542773
- Duoxa2 (dual oxidase maturation factor 2): Duoxa2<tm1b(KOMP)Wtsi>/Duoxa2<tm1b(KOMP)Wtsi>
- Enpp1 (ectonucleotide pyrophosphatase/phosphodiesterase 1): Enpp1<em1(IMPC)Ccpcz>/Enpp1<em1(IMPC)Ccpcz>
- Evc (EvC ciliary complex subunit 1): Evc<tm1Jago>/Evc<tm1Jago> PMID:17660199
- Fgf20 (fibroblast growth factor 20): Fgf20<em1(IMPC)Ccpcz>/Fgf20<em1(IMPC)Ccpcz>
- Fgfr3 (fibroblast growth factor receptor 3): Fgfr3<tm4.1Cxd>/Fgfr3<+> PMID:10861287
- Ift80 (intraflagellar transport 80): Ift80<Gt(AN0245)Wtsi>/Ift80<Gt(AN0245)Wtsi> PMID:21227999
- Ltbp3 (latent transforming growth factor beta binding protein 3): Ltbp3<tm1Bdvc>/Ltbp3<tm1Bdvc> PMID:12379497
- Nabp2 (nucleic acid binding protein 2): Nabp2<tm1.2Kkha>/Nabp2<tm1.2Kkha> PMID:23408915
- Pgap4 (post-GPI attachment to proteins GalNAc transferase 4): Pgap4<em1Osbir>/Pgap4<em1Osbir> PMID:35151686
- Pthlh (parathyroid hormone-like peptide): Pthlh<tm1Hmk>/Pthlh<tm1Hmk> PMID:8314082
- Ryr1 (ryanodine receptor 1, skeletal muscle): Ryr1<tm1Slh>/Ryr1<tm1Slh> PMID:16284304; Ryr1<tm1.1Dhm>/Ryr1<tm1.1Dhm> PMID:18003898
- sb (stub): sb/sb
- Sik3 (SIK family kinase 3): Sik3<tm1a(EUCOMM)Hmgu>/Sik3<tm1a(EUCOMM)Hmgu>
- Sox5 (SRY (sex determining region Y)-box 5): Sox5<tm1Vlf>/Sox5<tm1Vlf> PMID:11702786; Sox5<tm2.1Vlf>/Sox5<tm2.1Vlf> PMID:18543318
- Tgfb2 (transforming growth factor, beta 2): Tgfb2<tm1Doe>/Tgfb2<tm1Doe> PMID:9217007
- Tm9sf4 (transmembrane 9 superfamily member 4): Tm9sf4<tm1a(KOMP)Wtsi>/Tm9sf4<tm1a(KOMP)Wtsi>
- Trps1 (transcriptional repressor GATA binding 1): Trps1<tm1.1Shiv>/Trps1<tm1.1Shiv> PMID:12446778
- Vps33b (vacuolar protein sorting 33B): Vps33b<tm1a(EUCOMM)Wtsi>/Vps33b<+>
- Wiz (widely-interspaced zinc finger motifs): Wiz<em1(IMPC)Ccpcz>/Wiz<+>

Identifier: MP:0010099
Synonyms: abnormal rib cage shape; abnormal ribcage shape; abnormal thoracic basket shape
Parent terms: is a abnormal thoracic cage morphology
